microRNA set: voltage-gated potassium channel activity
Species: Homo sapiens
Database: miEAA, miRPathDB GO Molecular function mature

microRNAs (4):
hsa-miR-133a-3p, hsa-miR-133b, hsa-miR-8088, hsa-miR-888-3p
